Phenotype: abnormal chemokine level
Species: Mus musculus
Database: Mouse Genome Informatics, Mammalian Phenotype annotations of single-gene genotypes
Description: deviation from the normal levels of any of the class of pro-inflammatory cytokines that attract and activate leukocytes
Identifier: MP:0008721
Parent terms: is a abnormal cytokine level
Child terms with annotated genes: abnormal circulating chemokine level (33); increased chemokine level (7); decreased chemokine level (4); abnormal CXCL10 level (9); abnormal CCL3 level (1)

Genes whose perturbation gives this phenotype (45):
- Cxcr2 (C-X-C motif chemokine receptor 2): Cxcr2<tm1Mwm>/Cxcr2<tm1Mwm> PMID:11801688
- Mep1a (meprin 1 alpha): Mep1a<tm1Bond>/Mep1a<tm1Bond> PMID:19262505
- Mmp9 (matrix metallopeptidase 9): Mmp9<tm1Tvu>/Mmp9<tm1Tvu> PMID:12847275; Mmp9<tm1Tvu>/Mmp9<tm1Tvu> PMID:14764732
- Ahr (aryl-hydrocarbon receptor): Ahr<tm1Bra>/Ahr<tm1Bra> PMID:17322371
- Ifngr1 (interferon gamma receptor 1): Ifngr1<tm1.1Rost>/Ifngr1<tm1.1Rost> PMID:19734231
- Il10ra (interleukin 10 receptor, alpha): Il10ra<tm1.2Jack>/Il10ra<tm1.2Jack> PMID:19941312
- Gpr35 (G protein-coupled receptor 35): Gpr35<tm1(KOMP)Vlcg>/Gpr35<tm1(KOMP)Vlcg> PMID:33990686
- Sftpd (surfactant associated protein D): Sftpd<tm1Jhf>/Sftpd<tm1Jhf> PMID:11698462
- Cpb2 (carboxypeptidase B2): Cpb2<tm1Mng>/Cpb2<tm1Mng> PMID:16565485
- Adar (adenosine deaminase, RNA-specific): Adar<em3Qwan>/Adar<em3Qwan> PMID:34332594
- Clca1 (chloride channel accessory 1): Clca1<tm1.1Lex>/Clca1<tm1.1Lex> PMID:16645179
- Ccl2 (C-C motif chemokine ligand 2): Ccl2<tm1Rol>/Ccl2<tm1Rol> PMID:17135576; Ccl2<tm1.1Tyos>/Ccl2<tm1.1Tyos> PMID:19641140; Ccl2<tm1Tyos>/Ccl2<tm1Tyos> PMID:19641140
- Pilrb1 (paired immunoglobin-like type 2 receptor beta 1): Pilrb1<tm1Pgh>/Pilrb1<tm1Pgh> PMID:20065029
- Foxp3 (forkhead box P3): Foxp3<tm1Tch>/Y PMID:16275384
- Lepr (leptin receptor): Lepr<db>/Lepr<db> PMID:16373670
- Aire (autoimmune regulator): Aire<tm1Mand>/Aire<+> PMID:22490868
- Il13 (interleukin 13): Il13<tm2Anjm>/Il13<tm2Anjm> PMID:18250447
- Myd88 (myeloid differentiation primary response gene 88): Myd88<tm1Hlz>/Myd88<tm1Hlz> PMID:22586041
- Grem2 (gremlin 2, DAN family BMP antagonist): Grem2<tm1Akh>/Grem2<tm1Akh> PMID:27283840
- Lyn (Lyn proto-oncogene, Src family tyrosine kinase): Lyn<tm1Sor>/Lyn<tm1Sor> PMID:12239221
- Lbp (lipopolysaccharide binding protein): Lbp<tm1Buru>/Lbp<tm1Buru> PMID:16493079
- Nipbl (NIPBL cohesin loading factor): Nipbl<Gt(RRS564)Byg>/Nipbl<+> PMID:32800293
- Nlrp12 (NLR family, pyrin domain containing 12): Nlrp12<tm1Tdk>/Nlrp12<tm1Tdk> PMID:22094258
- Dusp1 (dual specificity phosphatase 1): Dusp1<tm1Lex>/Dusp1<tm1Lex> PMID:16424221
- Tlr2 (toll-like receptor 2): Tlr2<tm1Aki>/Tlr2<tm1Aki> PMID:14739339
- Gkn2 (gastrokine 2): Gkn2<tm1.1(KOMP)Vlcg>/Gkn2<tm1.1(KOMP)Vlcg> PMID:26974160
- Ptgs2os (prostaglandin-endoperoxide synthase 2, opposite strand): Ptgs2os<tm1Scrp>/Ptgs2os<tm1Scrp> PMID:35365562
- Il17rc (interleukin 17 receptor C): Il17rc<tm1Lex>/Il17rc<tm1Lex> PMID:20231694
- Mcoln2 (mucolipin 2): Mcoln2<tm1e.1(KOMP)Wtsi>/Mcoln2<tm1e.1(KOMP)Wtsi> PMID:26432893
- Cd36 (CD36 molecule): Cd36<tm1Frm>/Cd36<tm1Frm> PMID:12239221
- Ifih1 (interferon induced with helicase C domain 1): Ifih1<Rgsc422>/Ifih1<+> PMID:24530055
- Enpp2 (ectonucleotide pyrophosphatase/phosphodiesterase 2): Enpp2<tm1Lex>/Enpp2<+>
- Irak2 (interleukin-1 receptor-associated kinase 2): Irak2<tm1Jth>/Irak2<tm1Jth> PMID:19224918
- Bcl6 (B cell leukemia/lymphoma 6): Bcl6<tm1Sdt>/Bcl6<tm1Sdt> PMID:17526724
- Spp1 (secreted phosphoprotein 1): Spp1<tm1Blh>/Spp1<tm1Blh> PMID:17823662
- Ticam1 (TIR domain containing adaptor molecule 1): Ticam1<Lps2>/Ticam1<Lps2> PMID:26015500
- Adam17 (a disintegrin and metallopeptidase domain 17): Adam17<tm1.1Srj>/Adam17<tm1.1Srj> PMID:20603312
- Ptgdr2 (prostaglandin D2 receptor 2): Ptgdr2<tm1Tasa>/Ptgdr2<tm1Tasa> PMID:16888024
- Ing4 (inhibitor of growth family, member 4): Ing4<Gt(XG370)Byg>/Ing4<Gt(XG370)Byg> PMID:20534538
- Fyn (Fyn proto-oncogene, Src family tyrosine kinase): Fyn<tm1Sor>/Fyn<tm1Sor> PMID:12239221
- Ackr4 (atypical chemokine receptor 4): Ackr4<tm1.1Rjbn>/Ackr4<tm1.1Rjbn> PMID:20562329
- Ackr1 (atypical chemokine receptor 1): Ackr1<tm1Skmz>/Ackr1<tm1Skmz> PMID:12646177
- Il10 (interleukin 10): Il10<tm1Cgn>/Il10<tm1Cgn> PMID:19941312
- Hrh4 (histamine receptor H4): Hrh4<tm1Lex>/Hrh4<tm1Lex> PMID:16709868
- Ctsc (cathepsin C): Ctsc<tm1Ley>/Ctsc<tm1Ley> PMID:18292580

Further genes annotated to more specific terms (29):
- Asah1 (N-acylsphingosine amidohydrolase 1)
- Cav1 (caveolin 1, caveolae protein)
- Ccr1 (C-C motif chemokine receptor 1)
- Cd44 (CD44 antigen)
- Cxcl5 (C-X-C motif chemokine ligand 5)
- Cybb (cytochrome b-245, beta polypeptide)
- Gpr21 (G protein-coupled receptor 21)
- Il18bp (interleukin 18 binding protein)
- Mpl (Mpl proto-oncogene, thrombopoietin receptor)
- Nlrp3 (NLR family, pyrin domain containing 3)
- Pglyrp2 (peptidoglycan recognition protein 2)
- Pip4k2c (phosphatidylinositol-5-phosphate 4-kinase, type II, gamma)
- Pld4 (phospholipase D family member 4)
- Ptpn6 (protein tyrosine phosphatase, non-receptor type 6)
- Rubcn (RUN domain and cysteine-rich domain containing, Beclin 1-interacting protein)
- Selenok (selenoprotein K)
- Slc6a14 (solute carrier family 6 (neurotransmitter transporter), member 14)
- Smpdl3b (sphingomyelin phosphodiesterase, acid-like 3B)
- Snx8 (sorting nexin 8)
- Sros1 (non-coding RNA suppressor of Stat1)
- Timd4 (T cell immunoglobulin and mucin domain containing 4)
- Tmem268 (transmembrane protein 268)
- Tnf (tumor necrosis factor)
- Trim8 (tripartite motif-containing 8)
- Usp20 (ubiquitin specific peptidase 20)
- Xaf1 (XIAP associated factor 1)
- Zc3h12a (zinc finger CCCH type containing 12A)
- Zcchc3 (zinc finger, CCHC domain containing 3)
- Zfpm1 (zinc finger protein, multitype 1)
